Organism: Homo sapiens
Source: ChEA3 tissue library, hematopoietic
Content: genes co-expressed with the factor in samples of this tissue

Co-expressed genes (300):
FURIN, UBALD1, PLEKHM2, FZR1, FBRS, KLF13, HNRNPL, RAB35, ANAPC2, ZNF598, PNPLA2, RAB5C, DCAF15, REXO1, ELF4, CHPF2, TMEM259, ATXN7L3, CLCN7, MGAT4B, ABHD17A, ZNF865, ERF, PPP6R1, INPPL1,
CIC, KLF16, PBX2, GRK2, SDF4, SLC75A1, ZYX, CHMP4B, CLASRP, MBD6, NDOR1, DDX39B, EFHD2, PPAN-P2RY11, SMG5, GRK6, KCNAB2, HDGF, DAZAP1, EIF4H, MAPKAPK2, ARHGEF2, ARHGDIA, ATXN2L, MAF1,
BAG6, ACADVL, ZNF316, SH3BP5L, ESRRA, TSC22D4, HNRNPUL1, GRINA, UBAP1, SZRD1, NFKBIL1, SPI1, LENG8, ARL8A, HSF1, MAP7D1, GMIP, ZNF777, FOSL2, MARK2, GSK3A, PRRC2A, PPP1R12C, DGKZ, FMNL1,
KIFC2, SBNO2, GNB2, PPP1R9B, AKT1, SUN2, LTB4R2, FKBP8, SF1, WASH5P, SF3A2, KDM5C, ARHGAP4, HDAC10, FOXO4, FLNA, MID1IP1, RALY, ZBTB7B, CCDC71L, EGLN2, MEF2D, PIEZO1, PPP3R1, RP11-958N24.1,
APH1A, DPP7, SCYL1, PIM3, RNF166, MAN2B1, MIDN, H1-10, PRR12, SLC36A1, ZNF768, RAB44, PTBP1, USP19, RP11-1212A22.1, USP20, DNAJC5, NEURL4, EEF2, ABHD16B, NELFB, MAFK, ATP6AP1, POLD1, LAMP1,
ATP6V0C, U2AF2, MAZ, SCAF1, UBE2M, ATF4, MCL1, RP3-431A14.4, TRAF7, SLC2A4RG, R3HDM4, ACTN4, PGAP6, PER1, TGFB1, WDR81, KHNYN, RAB40C, CDC34, DNM2, PCBP1, SH3BP1, PKD1P1, ACAP3, PKN1,
ZC3H3, ZNF787, EMD, STRN4, STK11, SLC1A3, CSNK1D, PPIF, PPP1R15A, WDTC1, P4HB, NOP53, MTCH1, DLST, LMF2, PIM1, CITED2, SLC6A6, STAC3, YKT6, ACTR1B, EHBP1L1, CALM3, DOT1L, RALGDS,
CAPN15, MTA2, NPEPL1, TELO2, LMNA, SUGP2, ISY1-RAB43, SURF4, NBEAL2, MAN2C1, AP5B1, OSBPL5, BBC3, MBOAT7, AC000078.5, TBC1D9B, SART1, NCOR2, PHF1, SRRM2, MYH9, VIM, BRD2, MAPK8IP3, SYMPK,
LEMD2, CNOT3, ARHGEF1, CSNK1G2, BSG, ULK1, TPT1, PRPF19, IMPDH1, RPS2, OGFR, SCRIB, CYBA, PCNX3, GNAI2, FUT4, CAPN1, NUCB1, DNAJB2, USF2, SUPT6H, ZC3H12A, CTSZ, SPATA2L, CLPTM1,
MKNK2, SF3A3P2, OS9, SH3GLB2, CORO1A, DENND3, PNPLA6, HIRA, ZNF512B, SREBF1, RBM42, GABARAPL1, QSOX1, LRCH4, AC093162.5, CICP14, TGOLN2, ZNF628, SENP3, RP11-343C2.11, LASP1, KHSRP, UBXN6, ZFAND3, UBQLN1,
PRR7, SSBP4, ARHGAP45, NOP9, NRROS, ARFGAP1, CTC-281F24.5, ELK1, APOBR, SKI, RELT, SNRNP70, AJM1, SLC30A1, RPS9, GANAB, RPS24, RELA, EIF4A1, FBXL19, CDC50A, CDKN1B, PCSK4, KMT2B, UBTF,
CENPB, RP11-742D12.1, RIN3, MSN, MTSS2, MTA1, GNA15, CARD9, NAPRT, EHD1, ETS2, APLP2, PLPPR2, RNPEPL1, AC006130.4, GJD3, ACIN1, ATXN1L, STK40, CCAR2, CLEC11A, NACC1, RPS2P5, FBRSL1, ILF3

Transcription factor: MAFG (MAF bZIP transcription factor G)
